Disease: Burkitt Lymphoma
Species: Homo sapiens
Database: Comparative Toxicogenomics Database
Identifier: MESH:D002051

Marker or mechanism genes (16):
- A4GALT (alpha 1,4-galactosyltransferase (P1PK blood group)): PMID 11482875
- MYC (MYC proto-oncogene, bHLH transcription factor): OMIM 113970
- FTCD (formimidoyltransferase cyclodeaminase): PMID 23143597
- CCT6B (chaperonin containing TCP1 subunit 6B): PMID 23143597
- BBC3 (BCL2 binding component 3): PMID 18573879
- SMARCA4 (SWI/SNF related BAF chromatin remodeling complex subunit ATPase 4): PMID 23143597
- ID3 (inhibitor of DNA binding 3): PMID 23143595, 23143597
- ARID1A (AT-rich interaction domain 1A): PMID 23143597
- TCF3 (transcription factor 3): PMID 17244677, 1967982
- PIK3R1 (phosphoinositide-3-kinase regulatory subunit 1): PMID 23143597
- RET (ret proto-oncogene): PMID 23143597
- GNA13 (G protein subunit alpha 13): PMID 23143597
- SALL3 (spalt like transcription factor 3): PMID 23143597
- MLLT11 (MLLT11 transcription factor 7 cofactor): PMID 31587870
- PC (pyruvate carboxylase): PMID 23143597
- PBX1 (PBX homeobox 1): PMID 17244677, 1967982
